# MEIS2 (Meis homeobox 2) (part 2 of 3)

Organism: Homo sapiens
Source: UniBind robust binding sites
Method: ChIP-seq peaks with a well-placed motif match, within 1000 bases of a transcription start site; from most of the collection's experiments

Genes with a site, most supported first, continued:
ENSG00000225193, TTLL13, ENSG00000261147, ZNF774, AC021422.1, LINC01585, FURIN, UNC45A, HDDC3, CRAT37, AC116903.1, ENSG00000272888, ENSG00000289200, ENSG00000288872, CHD2, MIR3175, NR2F2-AS1, NR2F2, AC087477.5, ENSG00000251209, ARRDC4, TTC23, LRRC28, ENSG00000259755, ENSG00000289271,
OR4F14P, ENSG00000290010, ENSG00000286901, RAB40C, MCRIP2, RHOT2, WDR24, Z92544.2, LMF1, ENSG00000259910, TPSP2, BAIAP3, ENSG00000280231, CRAMP1, IFT140, MAPK8IP3, AL031710.2, SPSB3, NUBP2, LINC00254, ENSG00000289722, NDUFB10, BRICD5, AC009065.7, E4F1,
RNPS1, ENSG00000260778, ABCA3, ABCA17P, TBC1D24, ENSG00000279520, CEMP1, MIR3178, FLYWCH2, FLYWCH1, PAQR4, PKMYT1, GREP1, ENSG00000289281, TNFRSF12A, CLDN6, LOC124903629, ZNF263, ZNF174, ZSCAN32, DNASE1, TRAP1, LOC105371062, ENSG00000288935, GLIS2-AS1,
CORO7-PAM16, CORO7, ENSG00000275515, HMOX2, NMRAL1, MGRN1, NUDT16L1, UBN1, GLYR1, SEC14L5, ENSG00000260338, METTL22, AC087190.2, AC131649.1, RNU6-633P, AC007014.1, ZC3H7A, AC010654.1, ENSG00000175604, AC109597.2, BFAR, BMERB1, NDE1, MARF1, MIR484,
COQ7, COQ7-DT, AC099518.6, TMC5-AS1, VPS35L, LYRM1, ABCA15P, ENSG00000283421, METTL9, USP31, NDUFAB1, PALB2, DCTN5, PLK1, PRKCB, RBBP6, ARHGAP17, ENSG00000260714, ENSG00000262587, LCMT1P1, IL21R, RNY1P10, XPO6, RABEP2, QPRT,
SPN, KIF22, AC009133.4, MAZ, AC009133.2, ENSG00000280607, HIRIP3, INO80E, LOC112694756, ALDOA, AC093512.1, CORO1A, ENSG00000261416, CD2BP2, ENSG00000260219, TBC1D10B, ZNF771, DCTPP1, SEPHS2, AC116348.3, ENSG00000261332, ZNF688, AC002310.2, FBRS, SRCAP,
SRCAP-AS1, PHKG2, RNF40, CFAP119, BCL7C, AC135048.2, CTF1, FBXL19, FBXL19-AS1, STX4, ZNF668, ZNF646, FUS, ITGAX, AC026471.4, TGFB1I1, AC074050.2, CLUHP3, ENSG00000261239, SHCBP1, VPS35, ORC6, MYLK3, ENSG00000260782, PHKB,
ITFG1, ABCC11, SIAH1, N4BP1, ENSG00000289119, ZNF423, CYLD, CYLD-AS1, MIR3181, CHD9NB, AKTIP, LINC02140, LOC105371272, LPCAT2, ENSG00000279764, HERPUD1, CPNE2, ENSG00000260148, RSPRY1, PSME3IP1, ARL2BP, CX3CL1, ADGRG1, ADGRG3, AC018552.2,
LOC388282, CFAP20, ENSG00000260927, ENSG00000245768, AC012325.1, ENSG00000246898, CBFB, NOL3, MATCAP1, FBXL9P, TMEM208, ENSG00000262691, GFOD2, THAP11, ENSG00000261884, SLC12A4, NFATC3, MIR6773, SLC7A6OS, ZFP90, ENSG00000261395, RNA5SP429, HAS3, UTP4, VPS4A,
TERF2, CYB5B, NFAT5, MIR1538, EXOSC6, COG4, SF3B3, ENSG00000221514, ENSG00000260156, ENSG00000261348, PHLPP2, AP1G1, ATXN1L, ZNF821, DHX38, TXNL4B, LINC01572, ENSG00000279591, AC099508.1, ZFP1, GABARAPL2, KARS1, ENSG00000166848, NUDT7, LOC105371354,
AC027279.2, MAF, ENSG00000279378, DYNLRB2, ENSG00000259867, ARLNC1, ATMIN, PKD1L2, CMIP, AC099524.1, ENSG00000289733, SDR42E1, OSGIN1, SLC38A8, MBTPS1, ENSG00000260018, AC010551.2, USP10, KIAA0513, ENSG00000289551, MIR5093, GSE1, AC093519.2, ENSG00000243705, C16orf95-DT,
FBXO31, MAP1LC3B, ZCCHC14, ZCCHC14-DT, ENSG00000260498, AC126696.1, ZC3H18, ENSG00000289151, IL17C, CYBA, RNF166, CTU2, CDH15, ANKRD11, ANKRD11-AS2, RNU6-430P, ENSG00000197912, SPATA2L, VPS9D1, TCF25, TUBB3, AC092143.2, URAHP, LIAT1, LOC105371430,
VPS53, TLCD3A, DBIL5P, TIMM22, CRK, INPP5K, PITPNA-AS1, PITPNA, MIR22HG, DPH1, AC090617.2, PAFAH1B1, AC027796.1, P2RX5, P2RX1, ZZEF1, CYB5D2, UBE2G1, CXCL16, PSMB6, ENO3, SPAG7, AC004771.4, CAMTA2, AC004771.3,
RABEP1, LOC339166, ENSG00000285471, ENSG00000244283, GABARAP, ENSG00000279641, NEURL4, ENSG00000224647, TMEM102, FGF11, ZBTB4, ENSG00000181222, SHBG, SAT2, ENSG00000288748, ENSG00000288929, CYB5D1, NAA38, RNF227, CNTROB, TRAPPC1, ENSG00000275011, ALOXE3, VAMP2, SNORD118,
BORCS6, RANGRF, KRABD2, NDEL1, USP43, AC118755.2, ENSG00000264176, ZNF18, ENSG00000289910, ELAC2, HS3ST3A1, AC005304.1, COX10, COX10-DT, HS3ST3B1, ENSG00000230647, TRPV2, ZNF624, AC098850.2, AC104024.3, MPRIP, AC104024.4, PLD6, FLCN, ENSG00000264187,
DRC3, TOM1L2, GID4, ATPAF2, MIEF2, PRPSAP2, SLC5A10, B9D1, MAPK7, ENSG00000290544, SPECC1, AC004702.1, MAP2K3, LINC02002, LOC105371597, ENSG00000264431, WSB1, LINC03146, LINC01992, PIGS, SPAG5, ENSG00000227543, SUPT6H, SDF2, TLCD1,
AC010761.6, FAM222B, FLOT2, AC024267.6, LOC101927018, MYO18A, NUFIP2, TAOK1, AC068025.1, MIR4523, RNU6-1034P, SSH2, EFCAB5, CPD, CRLF3, ATAD5, RPS17P3, EVI2A, RHOT1, LNCMB1, AC005899.3, C17orf75, MYO1D, MYO1D-DT, SPACA3,
AC004147.1, AC004223.2, RAD51D, FNDC8, ENSG00000267618, SLFN14, PEX12, AP2B1, CCL5, LYZL6, LOC101927369, MRM1, AATF, AC243654.3, DUSP14, ENSG00000289110, SYNRG, AC243585.2, AC006449.1, MIR4726, PSMB3, ENSG00000265428, RDM1P5, PLXDC1, FBXL20,
AC005288.1, PPP1R1B, STARD3, PGAP3, ERBB2, IKZF3, GSDMB, ENSG00000265799, THRA, NR1D1, MSL1, CASC3, CDC6, RARA, ENSG00000287644, ENSG00000278918, RNA5SP441, CCR7, SMARCE1, AC004231.3, KRT15, KRT9, EIF1, JUP, ODAD4,
CNP, NKIRAS2, KAT2A, RAB5C, ENSG00000267261, ENSG00000267658, AC099811.4, AC099811.1, STAT3, ATP6V0A1, HSD17B1-AS1, MLX, PLEKHH3, ENSG00000267765, EZH1, AC100793.4, AARSD1, DUSP3, MPP2, LSM12, G6PC3, AC003043.2, GPATCH8, MEIOC, CCDC43,
ENSG00000279879, ENSG00000289024, HEXIM1, AC142472.1, RNA5SP443, WNT3, CDC27, MYL4, OSBPL7, SP2, ENSG00000264920, PNPO, ENSG00000234494, ENSG00000263798, CDK5RAP3, NFE2L1-DT, NFE2L1, SNX11, LOC124904151, HOXB3, HOXB4, MIR10A, AC103702.1, HOXB9, HOXB-AS4,
CALCOCO2, ATP5MC1, PHOSPHO1, SPOP, FAM117A, ENSG00000249406, MRPL27, EME1, ENSG00000278963, ANKRD40CL, TOB1, HLF, TMEM100, ENSG00000279281, MKS1, LPO, LOC105371841, LOC124904154, RNU1-108P, RNVU1-34, MIR301A, PRR11, SKA2, MIR4729, VMP1,
PTRH2, TUBD1, RPS6KB1, RNFT1, RNFT1-DT, HEATR6, WFDC21P, PPM1D, BCAS3, MRC2, ENSG00000279713, LOC105371856, DCAF7, ENSG00000288894, ERN1, ENSG00000289957, POLG2, DDX5, ENSG00000271779, AMZ2P1, ENSG00000289587, HELZ, ENSG00000266473, AC007448.5, NOL11,
RPL17P41, BPTF, KPNA2, AMZ2, AC005332.1, PRKAR1A, PRO1804, COG1, CPSF4L, CDC42EP4, RAB37, NAT9, SLC38A12, FDXR, USH1G, OTOP2, KCTD2, TRIM80P, ARMC7, JPT1, GRB2, MIR3678, SMIM5, H3-3B, MIR4738,
ACOX1, TEN1, TEN1-CDK3, SRP68, ENSG00000267376, UBALD2, ENSG00000267518, PRPSAP1, LOC105274304, MXRA7, AC005837.4, JMJD6, METTL23, MGAT5B, SEPTIN9, AC021683.6, LINC01987, TMC6, SCAT1, CYTH1, ENGASE, CBX8, AC100791.3, SLC26A11, SGSH,
ENSG00000280351, MIR657, MIR3065, MIR338, CEP131, ENSG00000260005, AC110285.5, AC139149.1, PPP1R27, P4HB, ARHGDIA, MAFG, MAFG-AS1, ENSG00000279372, DCXR, DCXR-DT, FASN, NARF, NARF-AS2, FOXK2, RAB40B, ENSG00000289945, QTGAL, ENSG00000262898, COLEC12,
CLUL1, ENOSF1, ENSG00000266575, ADCYAP1, ENSG00000264150, SMCHD1, CBX3P2, LPIN2, LINC01895, TGIF1, ENSG00000177337, ENSG00000262001, DLGAP1, LINC00667, ENSG00000264575, AP001496.2, AP005202.1, AP005899.1, ANKRD12, NDUFV2-AS1, ENSG00000266891, RN7SL862P, VAPA, AP005271.1, CHMP1B,
LOC100533852, AFG3L2, ENSG00000267199, SPIRE1, PTPN2, ROCK1, GREB1L, ESCO1, GATA6-AS1, RBBP8, AC090912.1, MIR4741, AC011731.1, RIOK3, NPC1, ZNF521, ENSG00000265888, DSC2, TRAPPC8, AC009831.1, RNF125, ENSG00000263917, RPS15AP35, RNF138, ENSG00000265008,
MAPRE2, ZNF271P, GALNT1, TPGS2, KIAA1328, PIK3C3, AC091151.5, AC023421.1, SLC14A1, SIGLEC15, ARK2N, HDHD2, ENSG00000279366, SMAD7, ENSG00000266905, C18orf32, AC100778.2, AC100778.3, MIR1539, LINC02837, ACAA2, SCARNA17, ENSG00000252139, ENSG00000267322, MBD1,
POLI, ENSG00000277324, LINC01929, WDR7, TXNL1, AC100847.1, NEDD4L, SEC11C, AC064801.1, PHLPP1, TMX3, RTTN, LOC105372180, CYB5A, CNDP2, ZNF407, ZNF407-AS1, PTGR3, TSHZ1, ZNF236, CTDP1, CTDP1-DT, AC068473.5, AC139100.2, AC010641.2,
SHC2, TPGS1, ENSG00000266933, BSG, KISS1R, GRIN3B, TMEM259, RNU6-2, ABCA7, ENSG00000279753, POLR2E, SBNO2, ENSG00000267736, MIDN, GAMT, UQCR11, ENSG00000267059, ADAT3, SCAMP4, AP3D1, PEAK3, GADD45B, RNU6-993P, AC092068.1, MIR7850,
SLC39A3, ENSG00000267001, ZNF555, ZNF57, ENSG00000279452, ENSG00000288906, TLE6, TLE2, GNA11, ENSG00000252408, AC004637.1, PIP5K1C, ENSG00000266989, CREB3L3, SIRT6, ANKRD24, STAP2, SH3GL1, CHAF1A, HDGFL2, AC011498.1, ENSG00000290068, PLIN3, UHRF1, KDM4B,
HSD11B1L, DUS3L, NRTN, FUT5, NDUFA11, VMAC, ENSG00000267314, ENSG00000267740, RFX2, KHSRP, SLC25A23, RPL7P50, TRIP10, GPR108, XAB2, PET100, ENSG00000268400, STXBP2, AC008763.1, ENSG00000269711, FCER2, EVI5L, CTXN1, ENSG00000269139, TIMM44,
AC010336.8, ELAVL1, ENSG00000289255, AC022146.2, RAB11B, MIR4999, RAB11B-AS1, MARCHF2, ZNF414, ZNF558, MBD3L1, AC008734.2, OR7G1, ZNF699, MRPL4, PDE4A, KEAP1, DNM2, MIR638, YIPF2, TIMM29, LDLR, SPC24, PRKCSH, ODAD3,
ECSIT, ZNF627, ZNF833P, ENSG00000289985, ZNF823, ZNF441, ZNF491, AC008543.5, ZNF440, ZNF69, ZNF433-AS1, ENSG00000286098, ENSG00000257355, ZNF878, ZNF844, ENSG00000214189, ENSG00000290812, ZNF136, ZNF44, ZNF563, ZNF442, ZNF799, ENSG00000268744, ZNF709, ENSG00000269755,
ENSG00000196826, ENSG00000230310, ZNF564, ZNF791, ZNF490, JUNB, RTBDN-AS1, SYCE2, GADD45GIP1, ENSG00000267598, AC011446.3, C19orf53, AC008686.1, ZSWIM4, BRME1, CC2D1A, DCAF15, RLN3, PALM3, ADGRL1-AS1, ENSG00000266913, ADGRE5, DDX39A, PKN1, PTGER1,
DNAJB1, TECR, MIR639, HACL2, TPM4, ENSG00000267517, RAB8A, AP1M1, AC020911.3, KLF2, EPS15L1, ENSG00000289330, CHERP, AC008764.6, F2RL3, MYO9B, HAUS8, ANO8, GTPBP3, MVB12A, AC010319.3, SLC27A1, FCHO1, SLC5A5, ENSG00000279617,
ENSG00000273654, PIK3R2, ENSG00000268173, PGPEP1, GDF15, KXD1, CRTC1, SUGP2, SLC25A42, ENSG00000288837, GATAD2A, ENSG00000259242, ATP13A1, ZNF101, ZNF253, ZNF93, ZNF430, ZNF714, ZNF431, ZNF708, ZNF493, LOC105372321, ZNF429, AC123912.2, ENSG00000274503,
ZNF100, ZNF43, ZNF257, ZNF675, ZNF681, ZNF726, ZNF254, AC020905.1, AC005307.1, AC005381.1, ERVE-5, UQCRFS1, UQCRFS1-DT, POP4, AC008798.2, ENSG00000261316, AC011518.1, ANKRD27, RGS9BP, NUDT19, ENSG00000267475, ZNF181, AC020910.5, ZNF30, ENSG00000270876,
USF2, ARHGAP33, SDHAF1, ALKBH6, ENSG00000248101, LOC101927572, CAPNS1, ZFP14, ENSG00000266973, ZNF790, ZNF585B, ZNF527, ZNF540, ZNF571-AS1, ZFP30, PPP1R14A, YIF1B, TSLIG3C, ACTN4, ECH1, HNRNPL, SIRT2, NFKBIB, ENSG00000213926, GMFG,
ENSG00000290031, SUPT5H, DLL3, DYRK1B, FBL, ENSG00000269069, ZNF780A, AC005614.1, ENSG00000269749, PLD3, C19orf47, BLVRB, SPTBN4, NUMBL, SNRPA, CCDC97, B9D2, TMEM91, EXOSC5, BCKDHA, RPS19, POU2F2, ENSG00000254887, GSK3A, ENSG00000279539,
CIC, ENSG00000213904, ZNF234, ENSG00000289428, ENSG00000224366, BCL3, ENSG00000236807, LOC124900431, AC092306.1, APOE, CLPTM1, ZNF296, GEMIN7, ERCC2, ERCC1, RTN2, OPA3, EML2, RN7SL836P, GIPR, ENSG00000279407, LOC93429, IGFL2-AS1, PPP5C, CCDC8,
ENSG00000279161, SLC1A5, NPAS1, TMEM160, NAPA, ENSG00000278999, TPRX2, ELSPBP1, CARD8, CARD8-AS1, ODAD1, SYNGR4, TMEM143, GRWD1, CYTH2, LOC105372430, FGF21, PPP1R15A, NUCB1-AS1, AC026803.1, BAX, FTL, LIN7B, HRC, KASH5,
LOC101928295, PIH1D1, ALDH16A1, RPS11, SCAF1, AP2A1, TBC1D17, AKT1S1, IL4I1, ATF5, NUP62, VRK3, ZNF473, ZNF473CR, ZNF473-AS1, ENSG00000289950, AC010325.2, C19orf48P, KLKP1, KLK8, CTU1, ENSG00000267990, MIR8074, ENSG00000268957, ENSG00000269388,
LINC01530, RPL9P33, FPR3, FPR1, ZNF615, ZNF614, HMGN1P32, MYADM, ENSG00000228323, PRKCG, TSEN34, ENSG00000224579, ENSG00000251431, AC245884.8, LENG8, LENG8-AS1, CDC42EP5, NLRP7, GP6, RDH13, EPS8L1, DNAAF3, LOC124904795, AC010327.5, AC010327.7,
BRSK1, KMT5C, AC020922.4, RPL28, ISOC2, ZNF579, ZNF444, AC006116.5, ENSG00000266907, ZNF805, ENSG00000279541, ZNF530, ZNF551, ENSG00000269026, ZNF586, ZNF552, ENSG00000268750, ZNF587B, ZSCAN18, ZNF274, ERVK3-1, ZSCAN22, LOC105372480, RPS5, ZNF324B,
ZNF324, ZNF446, AC012313.7, ENSG00000269032, EIPR1, TRAPPC12, RNASEH1, RNASEH1-DT, ENSG00000286905, COLEC11, RSAD2, ENSG00000236790, ID2, ID2-AS1, ITGB1BP1, CPSF3, ADAM17, ENSG00000271855, LOC105373418, AC082651.4, GRHL1, ENSG00000289033, AC104794.4, RRM2, FLJ33534,
CIMIP5, ROCK2, RNU2-13P, RNA5SP85, MIR3681HG, ENSG00000290030, NBAS, AC008164.1, RN7SKP168, LINC01376, MIR4757, ENSG00000223734, RHOB, ENSG00000290108, HS1BP3-IT1, HS1BP3, ENSG00000235497, ENSG00000224361, RPS13P4, ATAD2B, UBXN2A, PFN4, FAM228B, ENSG00000276087, ENSG00000232963,
ITSN2, NCOA1, CENPO, PTRHD1, DNAJC27, DNAJC27-AS1, ENSG00000289567, ENSG00000217643, SLC35F6, MAPRE3, MAPRE3-AS1, TMEM214, ABHD1, SNX17, NRBP1, KRTCAP3, IFT172, GCKR, FNDC4, BABAM2, RBKS, ENSG00000227938, AC074011.1, RNA5SP89, ENSG00000280154,
CAPN14, AL121652.1, MEMO1, AL121655.1, DPY30, ENSG00000288937, SPAST, BIRC6, AL133243.3, RASGRP3, STRN, EIF2AK2, LINC03063, AC009229.2, ATL2, LINC02613, HNRNPLL, SOS1, MAP4K3, MAP4K3-DT, PKDCC, VDAC1P13, ENSG00000286796, AC010883.3, PPM1B,
ENSG00000273106, ENSG00000285542, PREPL, CAMKMT, SRBD1, PRKCE, EPAS1, LINC02583, SOCS5, ENSG00000222005, CALM2, ENSG00000273269, AC073283.2, RN7SKP119, PPP1R21, ENSG00000272663, ENSG00000239995, CHAC2, AC008280.3, ACYP2, ENSG00000289065, AC092839.2, ENSG00000289627, CCDC88A, ENSG00000271894,
VRK2, SANBR, AHSA2P, XPO1, ENSG00000227361, FAM161A, ENSG00000289247, COMMD1, AC093159.1, AC092567.1, WDPCP, MDH1, UGP2, ENSG00000289943, ENSG00000288932, AFTPH, ENSG00000260101, LINC02579, SLC1A4, CEP68, LINC02245, ACTR2, ENSG00000273763, SPRED2, LOC105369167,
VTRNA2-2P, MEIS1, CNRIP1, ARHGAP25, BMP10, GKN1, ANTXR1, RNU6-1216P, RNA5SP96, NFU1, SMANTIS, MXD1, PCBP1, PCBP1-AS1, ENSG00000235035, ADD2, FIGLA, RN7SL160P, MCEE, MPHOSPH10, PAIP2B, DYSF, PRADC1, CCT7, TPRKB,
DUSP11, STAMBP, MTHFD2, DCTN1, ENSG00000234521, WBP1, MOGS, AC005041.5, LBX2, LBX2-AS1, LOC102724497, LINC01293, RPL37P10, ENSG00000228225, ST6GALNAC2P1, AC022210.2, CAPG, AC062037.3, VAMP5, ST3GAL5, ENSG00000232504, CHMP3-AS1, CD8A, KRCC1, EIF2AK3,
EIF2AK3-DT, TMEM127, ARID5A, ANKRD39, ACTR1B, LOC124900516, ZAP70, REV1, RPL31, AC016738.1, MAP4K4, ENSG00000281162, IL1R1, ENSG00000205716, MRPS9, MRPS9-AS2, MRPS9-AS1, FHL2, NCK2, LIMS1, GCC2-AS1, CCDC138, AC017002.6, ENSG00000236307, ENSG00000278962,
ZC3H6, POLR1B, CHCHD5, ENSG00000231747, CKAP2L, IL1A, LOC124907871, AMANZI, PAX8, INSIG2, CFAP221, PTPN4, RALB, TSN, ENSG00000288524, IWS1, SFT2D3, VMA22, IMP4, PLEKHB2, CCNT2, ENSG00000224043, MANEALP1, DARS1, DARS1-AS1,
HNMT, KYNU, QTMAN, AC009951.5, ZEB2, ENSG00000279166, ENSG00000273537, ENSG00000277444, ENSG00000232606, ENSG00000276706, ENSG00000268580, AC092484.1, ACVR2A, KIF5C, LOC105373682, RBM43, STAM2, AC079790.2, FMNL2, ARL6IP6, PRPF40A, NR4A2, GPD2, GALNT5, AC091488.1,
WDSUB1, ENSG00000270893, PSMD14, PSMD14-DT, ENSG00000280105, TTC21B, NOSTRIN, DHRS9, KLHL41, PPIG, ENSG00000226072, PHOSPHO2, CFAP210, ENSG00000213160, SP5, LINC01124, ENSG00000234350, GAD1, AC007405.2, AC007405.4, DCAF17, METTL8, SLC25A12, HAT1, METAP1D,
MAP3K20, SP3, ENSG00000289296, LINC01960, OLA1, CIRSR, SCRN3, ATF2, MIR933, AC096649.1, LNPK, HOXD8, AC009336.1, ENSG00000226363, LINC01116, LINC01117, AC074286.1, AGPS, NFE2L2, AGPS-DT, PDE11A, OSBPL6, CHROMR, ENSG00000237298, TTN,
SESTD1, UBE2E3, PDE1A, DUSP19, ZNF804A, LOC105373780, ZC3H15, ENSG00000224063, ENSG00000226553, CALCRL, LINC01090, OSGEPL1, OSGEPL1-AS1, HIBCH, NEMP2, NEMP2-DT, GLS, AC005540.1, NABP1, ENSG00000288900, LOC729254, CAVIN2, ENSG00000233766, LINC01825, SLC39A10,
STK17B, SF3B1, COQ10B, MOB4, MARS2, PLCL1, SPATS2L, SGO2, CLK1, NIF3L1, PPIL3, NDUFB3, HYCC2, CFLAR, CASP10, NOP58, RPL13AP12, NBEAL1, ABI2, AC080075.1, CD28, AC008269.1, MIR1302-4, RNU6-360P, ENSG00000228111,
PIKFYVE, RPE, SPAG16, ENSG00000196096, FN1, ENSG00000230695, LINC00607, AC122136.1, XRCC5, ENSG00000232970, ENSG00000279348, LINC01963, ENSG00000233143, TNS1, CTDSP1, BCS1L, ZNF142, ENSG00000236445, CNPPD1, RETREG2, ZFAND2B, ANKZF1, ATG9A, TUBA4A, TUBA4B,
DNAJB2, PTPRN, DNPEP, DNPEP-AS1, SPEGNB, GMPPA, ASIC4, CHPF, TMEM198, RPL23P4, LOC105373888, FARSB, ENSG00000234193, CUL3, RHBDD1, ENSG00000290086, ENSG00000279964, ITM2C, ENSG00000230385, AC017104.3, NMUR1, PTMA, ENSG00000289129, HJURP, MSL3P1,
RAMP1, ILKAP, MIR4441, LOC124908011, MTERF4, ENSG00000289253, PPP1R7, PASK, D2HGDH, AC114730.1, ENSG00000235151, PDCD1, DEFB132, NRSN2, NRSN2-AS1, TBC1D20, SCRT2, ENSG00000270299, SLC52A3, FAM110A, RSPO4, PSMF1, AL110114.1, SNPH, AL359916.1,
SNRPB, NOP56, MIR1292, ENSG00000241690, C20orf141, PTPRA, GNRH2, MRPS26, ENSG00000288577, AL356414.1, LINC01433, TMX4, ENSG00000229766, SNAP25-AS1, MKKS, SLX4IP, AL050403.2, BFSP1, KIZ, ENSG00000233492, LOC284788, LINC00656, ENSG00000279164, NXT1, ENSG00000234832,
LINC01431, GZF1, NAPB, CST7, ENSG00000279322, PYGB, ZNF337, REM1, DEFB124, MCTS2, ID1, ENSG00000289875, BCL2L1, TTLL9, KIF3B, ENSG00000287850, NOL4L-AS1, AL133343.1, DNMT3B, CBFA2T2, PXMP4, AL035458.2, DYNLRB1, TP53INP2, NCOA6,
ACSS2, MYH7B, GSS, LOC124900460, RNA5SP483, ENSG00000235214, EIF6, UQCC1, CPNE1, RBM12, RBM39, ENSG00000289872, AL035420.1, NORAD, AL035420.3, EPB41L1, AAR2, TGIF2, DLGAP4-AS1, TGIF2-RAB5IF, RAB5IF, DSN1, MTCL2, SAMHD1, RBL1,
AL136172.1, MROH8, RPN2, GHRH, BLCAP, AL031651.1, ARHGAP40, TOP1, ZHX3, LPIN3, SRSF6, ENSG00000288000, IFT52, Z98752.4, RN7SL443P, HNF4A-AS1, SERINC3, STK4, STK4-DT, AL021578.1, PIGT, RNU6ATAC38P, ACOT8, ZSWIM3, ZSWIM1,
ZNF335, NCOA5, ELMO2, TP53RK, ENSG00000271784, EYA2, LOC100131496, ZMYND8, ENSG00000289848, AL137078.2, ARFGEF2, CSE1L, CSE1L-DT, KCNB1, B4GALT5, SPATA2, CEBPB-AS1, PTPN1, RN7SL672P, RIPOR3, ADNP, TSHZ2, AL391097.3, ENSG00000287886, BCAS1,
RAE1, ENSG00000124097, LINC01711, AL132655.3, ENSG00000130703, ADRM1, AL357033.3, ENSG00000277496, TCFL5, DIDO1, ENSG00000125514, LINC01056, AL096828.3, PPDPF, GMEB2, MHENCR, RTEL1, SLC2A4RG, DNAJC5, C20orf204, OPRL1, RGS19, PCMTD2, ENSG00000240755, ABCC13,
SAMSN1, LOC105372738, AJ009632.2, ENSG00000226580, ENSG00000233236, AP000477.2, MIR155, LTN1, RWDD2B, ENSG00000156273, BACH1-IT3, GRIK1-AS3, CLDN8, MRAP, URB1, ENSG00000256073, ENSG00000238220, SYNJ1, PAXBP1-AS1, PAXBP1, EPCIP-AS1, IFNAR2, IFNAR2-IL10RB, IFNAR1, ENSG00000289238,
DONSON, ITSN1, CRYZL1, ENSG00000237945, RCAN1, ENSG00000288711, LINC00160, ENSG00000159216, RNU6-992P, SETD4, AP000688.3, MORC3, AP000692.2, HLCS, HLCS-AS1, TTC3, PIGP, VPS26C, AP001412.1, DYRK1A, AP001437.1, AP001437.2, KCNJ6, DSCR4, DSCR8,
ETS2, LOC101928398, ENSG00000205622, HMGN1, LCA5L, SH3BGR, AP001619.1, TFF1, UBASH3A, RSPH1, RSPH1-DT, LINC01671, NDUFV3, PKNOX1, RRP1, AATBC, ENSG00000289546, CFAP410, AP001062.2, ENSG00000182912, KRTAP10-1, KRTAP10-4, PICSAR, ADARB1, BX322557.2,
ENSG00000288885, LOC101928796, SPATC1L, ENSG00000228404, C21orf58, PCNT, S100B, PRMT2, ENSG00000289511, ADA2, CECR2, LINC00528, MIR648, DGCR2, ESS2, RN7SL168P, HIRA, MRPL40, UFD1-AS1, C22orf39, GP1BB, ARVCF, TANGO2, TRMT2A, RANBP1,
ZNF74, AC007731.3, SNAP29, PI4KA, LZTR1, AC002470.1, YDJC, LOC107985532, MIR301B, RNA5SP493, ENSG00000289564, IGLVI-68, LOC100533679, ZNF280B, PRAME, PRAME-AS, IGLV3-32, AC244250.1, ENSG00000253590, IGLV2-8, MIR650, ENSG00000237127, IGLV3-7, BCR, BCRP8,
IGLL1, CHCHD10, SGSM1, KIAA1671, Z99774.1, MIATNB, ENSG00000275942, ENSG00000276991, LINC01638, ENSG00000289489, RN7SL162P, XBP1, RNU6-1219P, NF2, ENSG00000289846, TBC1D10A, ENSG00000249590, RNU6-564P, AC004832.4, SEC14L4, PES1, OSBP2, MORC2, AC004542.1, SMTN,
AL096701.3, EIF4ENIF1, AL096701.4, ENSG00000227813, ISX, TOM1, AL008635.1, RBFOX2, Z82215.1, MYH9, MYH9-DT, TXN2, IFT27, ENSG00000235237, SSTR3, RAC2, PDXP-DT, PDXP, MICALL1, POLR2F, C22orf23, POLR2F-AS1, JOSD1, GTPBP1, SUN2,
DNAL4, RPL3, SNORD43, MGAT3-AS1, GRAP2, TNRC6B, ENSG00000261202, MRTFA, MIR4766, RBX1, RANGAP1, TEF, ACO2, Z99716.1, SMDT1, NDUFA6, NDUFA6-DT, AL021878.2, SERHL2, CYB5R3, PACSIN2, MCAT, TTLL12, SCUBE1-AS1, SAMM50,
PARVB, AL008718.2, Z95331.1, ENSG00000232897, PIM3, AL034546.1, MOV10L1, SELENOO, TRABD-AS1, ENSG00000273137, SBF1, NCAPH2, LMF2, SCO2, IL5RA, EGOT, ITPR1, BHLHE40, EDEM1, AC026202.2, LOC105376944, SRGAP3, SRGAP3-AS4, AC022382.2, RPUSD3,
FANCD2, ENSG00000291078, GHRL, ENSG00000288969, AC022001.2, VGLL4, TSEN2, NUP210, ENSG00000238138, XPC, LSM3, LINC01267, CCDC174, NR2C2, MRPS25, RBSN, ENSG00000289750, SH3BP5-AS1, HACL1, BTD, ANKRD28, DPH3, SATB1, RAB5A, EFHB,
SGO1, ENSG00000231304, NR1D2, NKIRAS1, EIF3KP2, RARB, TOP2B, MIR4442, STT3B, ENSG00000288926, GPD1L, DYNC1LI1, CNOT10, UBP1, PDCD6IP, PDCD6IP-DT, MLH1, EPM2AIP1, ENSG00000225558, VILL, XYLB, EXOG, SCN11A, WDR48, CSRNP1,
AC092053.2, ENSG00000291315, ENSG00000223797, ZNF619, ENSG00000289169, LOC105377043, RPL7AP83, TRAK1, LYZL4, HIGD1A, ENSG00000280571, ANO10, ABHD5, TCAIM, AC104187.1, C3orf86P, ZNF852, ENSG00000186448, ENSG00000233509, LARS2, FYCO1, ENSG00000288717, CCR1, CCRL2, CCR5AS,
LINC02009, LRRC2, SETD2, ENSG00000227398, KIF9, KLHL18, PTPN23, PTPN23-DT, SCAP, ELP6, ZNF589, SHISA5, COL7A1, NCKIPSD, PRKAR2A, PRKAR2A-AS1, SLC25A20, IMPDH2, AC137630.3, KLHDC8B, DAG1, IP6K1, RBM6, RBM5, HYAL3
